Human coronavirus HKU1 nsp4 (TM2) (gene: orf1ab)
Homo sapiens, Enrichr library Virus-Host PPI P-HIPSTer 2020

Set type: human proteins that interact, or are predicted to interact, with a virus or viral protein
Resource: http://phipster.org/

Genes (17):
- ITGA4 (integrin subunit alpha 4)
- YWHAG (tyrosine 3-monooxygenase/tryptophan 5-monooxygenase activation protein gamma)
- ESR1 (estrogen receptor 1)
- STAT3 (signal transducer and activator of transcription 3)
- MDM2 (MDM2 proto-oncogene)
- YWHAQ (tyrosine 3-monooxygenase/tryptophan 5-monooxygenase activation protein theta)
- SRC (SRC proto-oncogene, non-receptor tyrosine kinase)
- ATM (ATM serine/threonine kinase)
- EP300 (EP300 lysine acetyltransferase)
- YWHAZ (tyrosine 3-monooxygenase/tryptophan 5-monooxygenase activation protein zeta)
- BRCA1 (BRCA1 DNA repair associated)
- GRB2 (growth factor receptor bound protein 2)
- YWHAH (tyrosine 3-monooxygenase/tryptophan 5-monooxygenase activation protein eta)
- YWHAE (tyrosine 3-monooxygenase/tryptophan 5-monooxygenase activation protein epsilon)
- SFN (stratifin)
- YWHAB (tyrosine 3-monooxygenase/tryptophan 5-monooxygenase activation protein beta)
- STAT1 (signal transducer and activator of transcription 1)
